# bacterial-type flagellum basal body, MS ring

Organism: Escherichia coli K-12
Source: Gene Ontology annotations
Aspect: cellular component
Evidence codes: IEA electronic annotation; TAS traceable author statement

One of the rings of the bacterial-type flagellar basal body; a double-flanged ring that anchors the basal body to the cytoplasmic membrane.

Genes annotated directly (1):
- fliF (flagellar basal-body MS-ring and collar protein): located in, TAS PMID:12500982; IEA

Identifier: GO:0009431
Synonyms: flagellar basal body, MS ring; flagellin-based flagellum basal body, MS ring
Parent terms: is a cellular anatomical structure; part of bacterial-type flagellum basal body
